AMPA glutamate receptor clustering
Macaca mulatta, Gene Ontology annotations

The glutamate receptor clustering process in which alpha-amino-3-hydroxy-5-methyl-4-isoxazole propionate (AMPA) receptors are localized to distinct domains in the cell membrane.

Identifier: GO:0097113
Synonyms: alpha-amino-3-hydroxy-5-methyl-4-isoxazole propionate selective glutamate receptor clustering; AMPA receptor clustering
Parent terms: is a glutamate receptor clustering; part of postsynaptic membrane organization
Aspect: biological process
Evidence codes: IBA biological aspect of ancestor; IEA electronic annotation

Genes annotated directly (3):
- DLG4 (discs large MAGUK scaffold protein 4): involved in, IBA
- NLGN1 (neuroligin 1): involved in, IEA
- SHANK3 (SH3 and multiple ankyrin repeat domains 3): involved in, IEA
